Organism: Homo sapiens
Source: Enrichr library Rare Diseases AutoRIF Gene Lists
Set type: genes associated with a disease
Resource: https://amp.pharm.mssm.edu/geneshot/

Genes (183):
WNT2, MSH2, NME1, STAT5A, BIRC5, EGFR, TNFSF11, EPCAM, AHR, JUP, APOD, KL, MOS, CD34, MUC2, GP5, FOXP1, NNAT, ALPP, AKT1, DSG3, PCNA, IDE, POR, CKAP4,
DSG1, CDH1, LAT, CISH, XRCC1, GATA3, ITCH, BCL2L1, WNT5A, MMP25, BCR, FOXA1, GAN, FAS, NMS, RB1, ACE, BDNF, LEPR, CD38, SRD5A2, NUCLEOLIN, CFTR, S100P, PTH,
NOS2, ADO, VEGFA, MITF, ERBB2, UPK3A, STAR, PTEN, MUC5AC, TUBB3, PRKN, GPI, EIF4EBP1, FAP, AMACR, BLM, CD163, MUC1, TP63, PALM, TRH, PTK2, ATF2, EBAG9, BRAF,
MCC, MUC6, MARS1, MAG, MAP3K1, MMP7, AIDA, KRT20, RAF1, INPP4B, CLDN5, SP1, VIM, MYC, MIP, NGF, ARAF, MTOR, CLDN3, CD1A, CASP3, NRAS, TNF, VIP, GPT,
STAT3, CCL5, KRT15, NOTCH2, CAD, TFF1, PAM, HSPH1, SLN, NODAL, WNT1, TOP2A, ANG, CDK2, MVD, OSCAR, CLDN2, FGF2, BRCA2, CLDN4, RELA, FOXP3, CHIA, IGF1R, SLC4A3,
CDX2, CCL17, MAP2K4, GSTP1, PAK1, MMP13, TGFB1, POMC, DBH, CD5, REN, TP53, CALY, C7, TGFB3, CXCR4, BOLL, CD44, EPOR, BRCA1, MAL, MAK, APC, MCM2, KIN,
CD4, MSC, CCND1, PSAP, ARC, KIT, RAC1, TNFRSF11A, LITAF, CTNNB1, MKI67, DLC1, CFP, PIP, SDC1, NOTCH1, HP, PIK3CA, HRAS, GAL, CEACAM5, CXCL12, KRT7, C3, PTGS2,
LIPA, PMS2, MLH1, KRAS, MLANA, PDPN, HPD, GK

Gene list: Paget disease extramammary
